# peroxisome biogenesis disorder 10B

Organism: Homo sapiens
Source: GenCC gene-disease validity submissions

Genes (1):
- PEX3 (peroxisomal biogenesis factor 3): strong (autosomal recessive, G2P) PMID:27557811

Identifier: MONDO:0054549
